Curated Gene Ontology annotations of one organism
Evidence codes: ISS sequence or structural similarity

glycerol metabolic process (biological process, GO:0006071)
- glpK (Glycerol kinase): involved in, ISS

glycerol kinase activity (molecular function, GO:0004370)
- glpK: enables, ISS

Organism: Streptococcus sanguinis SK36
